High Grade Sarcoma
Homo sapiens, Harmonizome dataset DisGeNET Gene-Disease Associations

Link: https://www.disgenet.org/browser/0/1/0/C1334008
Set type: disease
Association: gene-disease associations curated from genetic association studies
Measurement: genetic association by data aggregation from genome-wide association and other genetic association studies

Genes (9):
CDK4, EGFR, H3-3A, H3-3B, KRAS, MDM2, RORC, SNAI1, YWHAE
